microRNA set: Zfp382
Species: Mus musculus
Database: miEAA, miRTarBase mature

microRNAs (3):
- mmu-miR-298-5p
- mmu-miR-5135
- mmu-miR-709
